Set: regulation of proteolysis (GO:0030162)
Species: Caenorhabditis elegans
Database: WormEnrichr library GO Biological Process AutoRIF
Set type: genes linked to the term through PubMed papers that mention both

Genes (73):
pgl-3, gld-1, fem-3, nekl-3, sqst-1, ced-3, fem-1, fzy-1, emb-30, cki-1, ina-1, spn-4, sep-1, unc-97, lin-23, sepa-1, ubc-22, lin-35, mig-17, cdc-48.1, fbl-1, cul-4, sup-35, cyb-3, lin-29,
epg-2, xbp-1, unc-68, ddb-1, dre-1, nsy-1, pat-4, cdt-1, unc-52, cyd-1, daf-2, atg-4.2, zif-1, skpt-1, par-4, mex-3, sup-37, lin-12, wwp-1, blmp-1, hcf-1, pha-1, mex-5, daf-12, sup-36,
epg-7, dnj-27, ain-1, rsa-2, ins-1, daf-9, lig-4, ubc-18, rle-1, mbk-2, unc-5, ari-1.1, cye-1, skr-7, F15E6.3, pgl-1, cyb-1, pal-1, lgg-1, ify-1, cls-2, atg-4.1, cdc-42
